# regulation of calcineurin-NFAT signaling cascade

Organism: Macaca mulatta
Source: Gene Ontology annotations
Aspect: biological process
Evidence codes: IBA biological aspect of ancestor; IEA electronic annotation

Any process that modulates the frequency, rate or extent of the calcineurin-NFAT signaling cascade.

Genes annotated directly (3):
- CHP2 (calcineurin like EF-hand protein 2): involved in, IEA
- CHP1 (calcineurin like EF-hand protein 1): involved in, IEA
- EFHB (EF-hand domain family member B): involved in, IBA; IEA

Further genes annotated to more specific terms (21):
- DYRK2 (dual specificity tyrosine phosphorylation regulated kinase 2)
- GSK3B (glycogen synthase kinase 3 beta)
- SLC9A1 (solute carrier family 9 member A1)
- HOMER2 (homer scaffold protein 2)
- FHL2 (four and a half LIM domains 2)
- RCAN1 (regulator of calcineurin 1)
- LMCD1 (LIM and cysteine rich domains 1)
- ATP2B4 (ATPase plasma membrane Ca2+ transporting 4)
- CAMTA1 (calmodulin binding transcription activator 1)
- C9H10orf71 (chromosome 9 C10orf71 homolog)
- LACRT (lacritin)
- SPPL3 (signal peptide peptidase like 3)
- PRNP (prion protein)
- CHERP (calcium homeostasis endoplasmic reticulum protein)
- CIB1 (calcium and integrin binding 1)
- MYOZ1 (myozenin 1)
- ACTN3 (actinin alpha 3)
- MYOZ2 (myozenin 2)
- HOMER3 (homer scaffold protein 3)
- IGF1 (insulin like growth factor 1)
- PTBP1 (polypyrimidine tract binding protein 1)

Identifier: GO:0070884
Synonyms: regulation of calcineurin-NFAT signalling cascade
Parent terms: is a regulation of calcineurin-mediated signaling
Regulates: regulates calcineurin-NFAT signaling cascade
Child terms with annotated genes: negative regulation of calcineurin-NFAT signaling cascade (12); positive regulation of calcineurin-NFAT signaling cascade (11)
